zona pellucida receptor complex
Homo sapiens, miEAA, miRPathDB GO Cellular component mature

microRNAs (1):
- hsa-miR-193b-3p
